BMP3 (Homo sapiens): relations recorded in MSigDB transcription factor motif sets

BMP3 has its expression controlled by FOXF2; HSF1; TCF3.